Organism: Homo sapiens
Source: miEAA, miRPathDB GO Biological process mature

microRNAs (1):
- hsa-miR-4750-3p

microRNA set: regulation of proton transport
